Organism: Homo sapiens
Source: miEAA, NPInter precursor

microRNAs (2):
hsa-mir-6838, hsa-mir-30c-1

microRNA set: MTPAP
